Organism: Homo sapiens
Source: Harmonizome dataset COMPARTMENTS Curated Protein Localization Evidence Scores
Set type: cellular component
Association: protein-cellular component associations by integrating evidence from manual literature curation
Measurement: association by literature curation

Genes (13):
NAPSA, CTSH, KLK5, KLK7, SPINK5, RAB14, ABCA3, ABCA12, SFTPC, RAB7A, LAMP1, LAMP3, SMPD1

Gene set: lamellar body
A membrane-bounded organelle, specialized for the storage and secretion of various substances (surfactant phospholipids, glycoproteins and acid phosphates) which are arranged in the form of tightly packed, concentric, membrane sheets or lamellae. Has some similar properties to, but is distinct from, a lysosome. (Gene Ontology, GO_0042599)
